Organism: Homo sapiens
Source: Harmonizome dataset DisGeNET Gene-Disease Associations
Set type: disease
Association: gene-disease associations curated from genetic association studies
Measurement: genetic association by data aggregation from genome-wide association and other genetic association studies

Genes (71):
- ADK (adenosine kinase)
- AFP (alpha fetoprotein)
- AMACR (alpha-methylacyl-CoA racemase)
- ANO1 (anoctamin 1)
- APC (APC regulator of Wnt signaling pathway)
- APELA (apelin receptor early endogenous ligand)
- AR (androgen receptor)
- BCL10 (BCL10 immune signaling adaptor)
- BHLHA15 (basic helix-loop-helix family member a15)
- BRAF (B-Raf proto-oncogene, serine/threonine kinase)
- BRCA1 (BRCA1 DNA repair associated)
- BRCA2 (BRCA2 DNA repair associated)
- BSND (barttin CLCNK type accessory subunit beta)
- CASK (calcium/calmodulin dependent serine protein kinase)
- CCND1 (cyclin D1)
- CD200 (CD200 molecule)
- CD36 (CD36 molecule (CD36 blood group))
- CDKN2A (cyclin dependent kinase inhibitor 2A)
- CDX2 (caudal type homeobox 2)
- CELA1 (chymotrypsin like elastase 1)
- CENPF (centromere protein F)
- CTNNB1 (catenin beta 1)
- EGFR (epidermal growth factor receptor)
- ERBB2 (erb-b2 receptor tyrosine kinase 2)
- ERG (ETS transcription factor ERG)
- ETV6 (ETS variant transcription factor 6)
- FAT1 (FAT atypical cadherin 1)
- GRP (gastrin releasing peptide)
- HRAS (HRas proto-oncogene, GTPase)
- HTN3 (histatin 3)
- IL10 (interleukin 10)
- INSM1 (INSM transcriptional repressor 1)
- KLK3 (kallikrein related peptidase 3)
- KRAS (KRas proto-oncogene, GTPase)
- LYZ (lysozyme)
- MARVELD2 (MARVEL domain containing 2)
- MIB1 (MIB E3 ubiquitin protein ligase 1)
- MKI67 (marker of proliferation Ki-67)
- MSANTD3 (Myb/SANT DNA binding domain containing 3)
- MTOR (mechanistic target of rapamycin kinase)
- MUC1 (mucin 1, cell surface associated)
- MYC (MYC proto-oncogene, bHLH transcription factor)
- NEUROG3 (neurogenin 3)
- NKX2-1 (NK2 homeobox 1)
- NOS1 (nitric oxide synthase 1)
- NOS2 (nitric oxide synthase 2)
- NPEPPS (aminopeptidase puromycin sensitive)
- NR4A3 (nuclear receptor subfamily 4 group A member 3)
- NT5E (5'-nucleotidase ecto)
- NTRK1 (neurotrophic receptor tyrosine kinase 1)
- NTRK3 (neurotrophic receptor tyrosine kinase 3)
- PGR (progesterone receptor)
- PIK3CA (phosphatidylinositol-4,5-bisphosphate 3-kinase catalytic subunit alpha)
- PLAG1 (PLAG1 zinc finger)
- PROS1 (protein S)
- PSAT1 (phosphoserine aminotransferase 1)
- PTEN (phosphatase and tensin homolog)
- RASSF1 (Ras association domain family member 1)
- RET (ret proto-oncogene)
- S100A1 (S100 calcium binding protein A1)
- S100B (S100 calcium binding protein B)
- SERPINA1 (serpin family A member 1)
- SOX10 (SRY-box transcription factor 10)
- SPINK1 (serine peptidase inhibitor Kazal type 1)
- STK11 (serine/threonine kinase 11)
- TFE3 (transcription factor binding to IGHM enhancer 3)
- TMPRSS2 (transmembrane serine protease 2)
- TP53 (tumor protein p53)
- TPM3 (tropomyosin 3)
- TSC1 (TSC complex subunit 1)
- VHL (von Hippel-Lindau tumor suppressor)

Gene list: Acinar Cell Tumor
Link: https://www.disgenet.org/browser/0/1/0/C4518208
